# resistance to chemicals: increased (adenosine 5'-hexadecylphosphate | magnesium sulfate)

Organism: Saccharomyces cerevisiae S288C
Source: Saccharomyces Genome Database phenotype annotations

Genes whose perturbation gives this phenotype (1):
- PLC1 (phosphatidylinositol phospholipase C): null, classical genetics PMID:16233300

Parent terms: is a resistance to chemicals: increased
